Disease: asphyxiating thoracic dystrophy 2
Species: Homo sapiens
Database: Rat Genome Database disease ontology annotations
Description: An asphyxiating thoracic dystrophy that has material basis in homozygous mutation in the IFT80 gene on chromosome 3q25.
Identifier: DOID:0110086
Synonyms: ATD2; short-rib thoracic dysplasia 2 with or without polydactyly; SRTD2
Parent terms: is a asphyxiating thoracic dystrophy; is a autosomal recessive disease
Evidence codes: EXP inferred from experiment; IAGP association of genotype and phenotype; ISS sequence or structural similarity

Genes annotated directly (1):
- IFT80 (intraflagellar transport 80): EXP from CTD; IAGP from OMIM; ISS from MouseDO
